Organism: Caenorhabditis elegans
Source: WormEnrichr library GO Biological Process GeneRIF Predicted zscore
Set type: genes predicted for the term from their co-expression with genes already linked to it

Genes (200):
tag-180, egl-30, tax-6, mpz-1, hif-1, mrp-1, jac-1, T28D6.4, lgc-39, sem-4, C29H12.6, unc-6, gsa-1, tag-278, cfi-1, exp-2, gbb-2, ldb-1, fln-2, lin-14, unc-115, W03G11.4, rpy-1, asd-2, syd-1,
cpna-5, unc-36, lin-2, egl-2, sma-9, F28E10.1, F10G8.8, che-3, F43B10.1, T14B1.1, tom-1, abts-3, unc-58, B0198.3, T23F2.2, dgk-1, nrx-1, lim-9, jph-1, unc-43, unc-83, pan-1, bug-1, dep-1, rig-3,
ptp-1, F54G2.1, mig-39, madd-4, rrc-1, pde-4, hda-4, ZK287.1, egl-15, H10E21.5, F42C5.9, dre-1, T13H5.1, C02B10.3, prmn-1, C26D10.6, glr-1, rhgf-1, unc-14, lad-2, pitp-1, bam-2, K09F5.6, cest-19, sup-37,
frm-3, unc-7, wdr-62, shn-1, pat-2, gar-3, rgs-6, tmem-24, kin-1, plc-1, nlr-1, zag-1, ptp-3, nep-11, ccb-1, atgp-1, unc-64, unc-2, DH11.5, ltd-1, exc-7, unc-13, slo-1, miz-1, nlg-1,
kcc-2, unc-104, cdka-1, jmjd-3.1, R03H10.2, unc-9, unc-70, egl-8, inx-5, ctbp-1, jip-1, deb-1, klp-4, mec-18, unc-80, aex-3, gfrl-1, C11E4.6, unc-41, lge-1, gar-2, max-1, nhr-1, cdh-1, nhr-3,
gbb-1, dnbp-1, unc-79, W06H8.6, eps-8, jnk-1, unc-82, fmil-1, zfh-2, syg-1, lron-3, tmc-1, egl-44, H11E01.3, attf-4, ZK265.7, C34F6.10, plx-2, sad-1, mfsd-6, uig-1, acy-3, inx-1, F10E7.9, F11D5.1,
spv-1, dyc-1, apl-1, dop-5, K05F1.6, nep-21, rig-1, dyn-1, unc-103, unc-73, slo-2, alg-1, hlh-30, Y73F8A.5, F54E4.3, soc-2, kin-2, mec-1, apa-2, unc-10, lrch-1, F32B5.7, che-12, clc-8, qui-1,
rbf-1, egl-19, camt-1, unc-44, F33G12.6, Y64G10A.7, unc-53, kin-29, tbc-16, spc-1, kcnl-1, tpa-1, hlb-1, blmp-1, clip-1, ptl-1, unc-1, syg-2, madd-2, exc-5, klc-2, unc-18, F14B8.5, acy-1, lev-10

Gene list: neuron projection regeneration (GO:0031102)
